# regulation of cellular ketone metabolic process (GO:0010565)

Organism: Mus musculus
Source: miEAA, GO Annotations indirect mature

microRNAs (11):
mmu-miR-467b-5p mmu-miR-467e-5p mmu-miR-22-3p mmu-miR-3064-3p mmu-miR-10a-5p mmu-miR-467h mmu-miR-27a-5p mmu-miR-10b-5p mmu-miR-9-5p mmu-miR-124-3p mmu-miR-129-5p
